microRNA set: GO0070044 synaptobrevin 2 snap 25 syntaxin 1a complex
Species: Mus musculus
Database: miEAA, miRWalk GO mature

microRNAs (10):
- mmu-miR-19b-3p
- mmu-miR-425-5p
- mmu-miR-541-5p
- mmu-miR-9-5p
- mmu-miR-149-5p
- mmu-miR-223-3p
- mmu-miR-340-5p
- mmu-miR-34b-5p
- mmu-miR-17-5p
- mmu-miR-297a-5p
